Organism: Homo sapiens
Source: Enrichr library ARCHS4 TFs Coexp
Set type: genes whose expression correlates most with the named gene across public RNA-seq samples
Resource: http://amp.pharm.mssm.edu/archs4

Genes (299):
AC011330.5, AC013439.4, AC087350.1, AC092835.2, AC110926.4, ACER1, ACOXL, ACTG1P9, ACVR2A, ADAM1B, AKAIN1, AKAP6, AKR1B15, AL049794.1, AL354828.1, AL365202.1, ANGEL2, ANKRD12, ANKRD20A19P, AP006285.1, AP006285.2, AP5S1, ARHGAP28, ARMH4, ASB3,
ASB4, ASXL3, ATAD1, ATAT1, ATP5F1AP10, ATP6V1A, ATRX, BAZ2B, BCL11A, BMS1P1, BRD8, BRMS1L, BRWD1, BTF3L4, BTF3L4P2, C16orf95, C18orf32, C3orf70, C6orf62, CACNB2, CALM2, CARF, CBR4, CCDC38, CCDC83,
CCSER1, CD200, CEACAM22P, CFAP69, CLCN3P1, COQ3, CORT, CPLANE1, CSNK1A1, CTC-281F24.3, CTC-412M14.5, CTC-563A5.4, CTD-2554C21.2, CTD-3105H18.18, DAAM1, DELEC1, DLEU1, DMAC2L, DMRT1, DPYSL2, DYNAP, DZIP3, EFCAB5, EFCAB6, EFHC1,
EIF3EP2, EIF4EP1, EIF4EP3, EPHA5, EPPIN, ERCC6L2, ETNK1, FAM171B, FAM227B, FAM27D1, FAM76A, FGF13, FNBP1L, FSD1L, GABRG3, GALR1, GCSAML, GDAP1, GNG2, GPR137C, GPR142, GRIA3, GRPEL2, GSTA4, HCAR1,
HLA-L, HNRNPH1, HSPBAP1, HTR3B, HTRA4, ILDR2, INTS2, IQCF3, ITGB8, JAKMIP2, KCNV1, KIDINS220, KLHL28, KRABD2, LCLAT1, LCN15, LDHAL6CP, LGSN, LHFPL5, LLNLF-187D8.1, LRP2BP, LYSMD1, MAP1B, MAP2, MARCHF6,
MARCKS, MBD5, MIR1915HG, MLLT11, MRPL42, NDE1P2, NDST3, NDUFA5, NDUFA9P1, NEK1, NPFFR1, NPY, NR2C1, NREP, NUP42, NXNL2, NYAP2, OLA1P3, OPRM1, OR2T32P, OR7D2, PAAF1, PABPC1P11, PAX4, PCBD2,
PCDH15, PCDHA4, PCDHB2, PCDHGA8, PCMTD1, PEX2, PHIP, PLAAT1, PODNL1, POU5F2, PPIP5K2, PPP1CB, PPP1R2, PTBP2, PTPN4, PUS3, RASGEF1B, RBM4B, REDIC1, RFTN2, RGPD5, RGS17, RIC3, RNF170, RO60,
RP1-217P22.2, RP1-37M3.8, RP11-1415C14.3, RP11-1415C14.4, RP11-153M7.3, RP11-157L3.11, RP11-177B4.1, RP11-203I2.2, RP11-244E17.1, RP11-269G24.7, RP11-307A17.2, RP11-317B17.4, RP11-33B1.1, RP11-346J10.2, RP11-351O1.4, RP11-386I23.1, RP11-455G16.1, RP11-460E7.8, RP11-460G11.2, RP11-484L7.2, RP11-490K7.4, RP11-562I5.1, RP11-646I6.3, RP11-749H20.3, RP3-391O22.3,
RP4-635E18.9, RP5-1063M23.3, RPL23AP66, RPS23P10, SAMD8, SAR1A, SCAPER, SEPTIN7, SFXN2, SH2D6, SIGLEC11, SIGLEC8, SLC30A2, SLC35A5, SLIRP-OT1, SLITRK2, SMARCE1, SMIM8, SNTG1, SNTG2, SOX11, SOX4, SPATA6L, SRGAP1, SRP72P1,
SRSF11, SS18L1, STMN1, SUGT1, TAGLN3, TAS2R4, TBCK, TCAF2, TCF4, TFPI, THAP5, THAP6, TIA1, TMC2, TMED4, TMEM106B, TMEM169, TMEM270, TMEM33, TMTC4, TP53BP1, TPH2, TRAPPC13, TRAPPC2, TRIM45,
TRO, TSPAN6, TTC19, TTC3, TUBA1A, TUT4, UBE2B, UBE2Q2P2, UBE3D, UGGT2, USHBP1, USP26, VCPIP1, VENTXP4, VMA21, VPS36, VWA7, WSB1, WTAP, XPR1, YWHAQP5, ZBTB41, ZC2HC1A, ZDHHC15, ZNF177,
ZNF235, ZNF250, ZNF286B, ZNF333, ZNF334, ZNF382, ZNF429, ZNF512, ZNF568, ZNF616, ZNF674, ZNF681, ZNF704, ZNF713, ZNF737, ZNF77, ZNF774, ZNF814, ZNF91, ZNF969P, ZPBP2, ZRSR2P1, ZSCAN23, ZSCAN30

Gene list: ZNF624 human tf ARCHS4 coexpression
